GO term: oxoglutarate dehydrogenase complex
Species: Gallus gallus
Database: Gene Ontology annotations
Description: A multi-enzyme complex that catalyzes the oxidative decarboxylation of alpha-ketoglutarate (also known as 2-oxoglutarate) to form succinyl-CoA. The complex comprises multiple copies of three enzymes referred to as E1, E2 and E3: oxoglutarate dehydrogenase (lipoamide) (E1), dihydrolipoamide S-succinyltransferase (E2) and dihydrolipoamide dehydrogenase (E3). Additional proteins may also be present.
Identifier: GO:0045252
Synonyms: alpha-ketoglutarate dehydrogenase complex; dihydrolipoamide S-succinyltransferase complex; KGDHC
Parent terms: is a tricarboxylic acid cycle heteromeric enzyme complex; is a alpha-ketoacid dehydrogenase complex; is a transferase complex
Aspect: cellular component
Evidence codes: IBA biological aspect of ancestor; IEA electronic annotation

Genes annotated directly (7):
- DLD (dihydrolipoamide dehydrogenase): part of, IBA; IEA
- KAT2A (lysine acetyltransferase 2A): colocalizes with, IEA
- OGDH (oxoglutarate dehydrogenase): part of, IBA; IEA
- MRPS36 (mitochondrial ribosomal protein S36): part of, IBA; IEA
- ABHD11 (abhydrolase domain containing 11): part of, IEA
- DLST (dihydrolipoamide S-succinyltransferase): part of, IEA
- OGDHL (oxoglutarate dehydrogenase like): part of, IBA
